Myasthenia Gravis
Homo sapiens, Harmonizome dataset CTD Gene-Disease Associations

OMIM mapping confirmed by DO. [SN]. (Human Disease Ontology, DOID_437)

Link: http://ctdbase.org/detail.go?type=disease&acc=MESH:D009157
Set type: disease
Association: gene-disease associations by manual literature curation
Measurement: association by literature curation

Genes (46):
- CFB (complement factor B)
- MUSK (muscle associated receptor tyrosine kinase)
- FAS (Fas cell surface death receptor)
- HLA-B (major histocompatibility complex, class I, B)
- POMC (proopiomelanocortin)
- HLA-DPB1 (major histocompatibility complex, class II, DP beta 1)
- TNF (tumor necrosis factor)
- IL6 (interleukin 6)
- ABCB1 (ATP binding cassette subfamily B member 1)
- CASP3 (caspase 3)
- CAT (catalase)
- CYP3A4 (cytochrome P450 family 3 subfamily A member 4)
- IL1B (interleukin 1 beta)
- IL4 (interleukin 4)
- ABCB11 (ATP binding cassette subfamily B member 11)
- JUN (Jun proto-oncogene, AP-1 transcription factor subunit)
- BCL2 (BCL2 apoptosis regulator)
- NOS2 (nitric oxide synthase 2)
- CXCL8 (C-X-C motif chemokine ligand 8)
- APP (amyloid beta precursor protein)
- IFNG (interferon gamma)
- TP53 (tumor protein p53)
- CCL2 (C-C motif chemokine ligand 2)
- VCAM1 (vascular cell adhesion molecule 1)
- BAX (BCL2 associated X, apoptosis regulator)
- CYP2C8 (cytochrome P450 family 2 subfamily C member 8)
- FOS (Fos proto-oncogene, AP-1 transcription factor subunit)
- MUCL1 (mucin like 1)
- TGFB1 (transforming growth factor beta 1)
- IL5 (interleukin 5)
- NR3C1 (nuclear receptor subfamily 3 group C member 1)
- CYP3A5 (cytochrome P450 family 3 subfamily A member 5)
- DUSP1 (dual specificity phosphatase 1)
- SELE (selectin E)
- STAT3 (signal transducer and activator of transcription 3)
- HMOX1 (heme oxygenase 1)
- PRL (prolactin)
- IL2 (interleukin 2)
- MPO (myeloperoxidase)
- CDKN1A (cyclin dependent kinase inhibitor 1A)
- DDIT3 (DNA damage inducible transcript 3)
- CASP8 (caspase 8)
- MAPK1 (mitogen-activated protein kinase 1)
- MAPK8 (mitogen-activated protein kinase 8)
- CASP7 (caspase 7)
- ABCC3 (ATP binding cassette subfamily C member 3)
